Organism: Rattus norvegicus
Source: Rat Genome Database disease ontology annotations
Evidence codes: ISO sequence orthology

Genes annotated directly (3):
- Tap1 (transporter 1, ATP binding cassette subfamily B member): ISO from OMIM; ISO from ClinVar PMID:10074494
- Tapbp (TAP binding protein): ISO from ClinVar PMID:24033266
- Tap2 (transporter 2, ATP binding cassette subfamily B member): ISO from ClinVar PMID:24033266

Disease: MHC CLASS I DEFICIENCY 1
Identifier: DOID:9009393
Synonyms: MHC1D1
Parent terms: is a MHC class I deficiency
